Organism: Canis lupus familiaris
Source: Gene Ontology annotations
Aspect: biological process
Evidence codes: IEA electronic annotation

Genes annotated directly (1):
- GJA5 (gap junction protein alpha 5): involved in, IEA

GO term: regulation of Purkinje myocyte action potential
Any process that modulates the frequency, rate or extent of action potential creation, propagation or termination in a Purkinje myocyte. This typically occurs via modulation of the activity or expression of voltage-gated ion channels.
Identifier: GO:0098906
Parent terms: is a regulation of cell communication; is a regulation of cardiac muscle cell action potential
Regulates: regulates Purkinje myocyte action potential
